microRNA set: negative regulation of double-stranded telomeric DNA binding (GO:1905768)
Species: Homo sapiens
Database: miEAA, GO Annotations indirect mature

microRNAs (15):
hsa-miR-1468-3p hsa-miR-192-5p hsa-miR-19a-3p hsa-miR-19b-3p hsa-miR-4263 hsa-miR-4427 hsa-miR-4499 hsa-miR-455-5p hsa-miR-548aj-5p hsa-miR-548aw hsa-miR-548f-5p hsa-miR-548g-5p hsa-miR-548x-5p hsa-miR-580-3p hsa-miR-873-3p
